Organism: Rattus norvegicus
Source: Reactome, Enrichment Map gene sets
Note: members projected from human orthologs

Genes (32):
- Ikbkb (inhibitor of nuclear factor kappa B kinase subunit beta)
- Nfkbib (NFKB inhibitor beta)
- Trim21 (tripartite motif-containing 21)
- Dtx4 (deltex E3 ubiquitin ligase 4)
- Irf3 (interferon regulatory factor 3)
- Ddx41 (DEAD-box helicase 41)
- Dhx9 (DExH-box helicase 9)
- Nfkb2 (nuclear factor kappa B subunit 2)
- Tbk1 (TANK-binding kinase 1)
- Mre11 (MRE11 double strand break repair nuclease)
- Sting1 (stimulator of interferon response cGAMP interactor 1)
- Ep300 (EP300 lysine acetyltransferase)
- Aim2 (absent in melanoma 2)
- Myd88 (MYD88, innate immune signal transduction adaptor)
- Rps27a (ribosomal protein S27a)
- Ubb (ubiquitin B)
- Trim32 (tripartite motif-containing 32)
- Rela (RELA proto-oncogene, NF-kB subunit)
- Ikbkg (inhibitor of nuclear factor kappa B kinase regulatory subunit gamma)
- Stat6 (signal transducer and activator of transcription 6)
- Irf7 (interferon regulatory factor 7)
- Nkiras1 (NFKB inhibitor interacting Ras-like 1)
- Dhx36 (DEAH-box helicase 36)
- Ctnnb1 (catenin beta 1)
- Ubc (ubiquitin C)
- Nlrp4 (NLR family, pyrin domain containing 4)
- Chuk (component of inhibitor of nuclear factor kappa B kinase complex)
- Ubbl1 (ubiquitin B like 1)
- Nkiras2 (NFKB inhibitor interacting Ras-like 2)
- Nfkbia (NFKB inhibitor alpha)
- Crebbp (CREB binding lysine acetyltransferase)
- Trim56 (tripartite motif containing 56)

Pathway: Cytosolic sensors of pathogen-associated DNA
Identifier: R-RNO-1834949.1
